# MutLbeta complex binding

Organism: Homo sapiens
Source: Gene Ontology annotations
Aspect: molecular function
Evidence codes: IDA direct assay

Binding to a MutLbeta mismatch repair complex.

Genes annotated directly (2):
- MCM8 (minichromosome maintenance 8 homologous recombination repair factor): enables, IDA PMID:26300262
- MCM9 (minichromosome maintenance 9 homologous recombination repair factor): enables, IDA PMID:26300262

Shown not to apply (1):
- MUTYH (mutY DNA glycosylase): enables, IDA PMID:11801590

Identifier: GO:0032406
Parent terms: is a mismatch repair complex binding
